TG(22:4(7Z,10Z,13Z,16Z)/18:3(6Z,9Z,12Z)/22:5(7Z,10Z,13Z,16Z,19Z))
Homo sapiens, Harmonizome dataset HMDB Metabolites of Enzymes

Link: http://www.hmdb.ca/metabolites/HMDB54790
Set type: metabolite
Association: protein-metabolite associations by manual literature curation
Measurement: association by literature curation

Genes (34):
- MTTP (microsomal triglyceride transfer protein)
- CPT1B (carnitine palmitoyltransferase 1B)
- APOA1 (apolipoprotein A1)
- MGLL (monoglyceride lipase)
- MOGAT1 (monoacylglycerol O-acyltransferase 1)
- MOGAT3 (monoacylglycerol O-acyltransferase 3)
- LIPE (lipase E, hormone sensitive type)
- APOE (apolipoprotein E)
- PNPLA3 (patatin like domain 3, 1-acylglycerol-3-phosphate O-acyltransferase)
- APOA4 (apolipoprotein A4)
- APOC3 (apolipoprotein C3)
- CPT1A (carnitine palmitoyltransferase 1A)
- PNLIPRP1 (pancreatic lipase related protein 1)
- P4HB (prolyl 4-hydroxylase subunit beta)
- DGAT2 (diacylglycerol O-acyltransferase 2)
- CES1 (carboxylesterase 1)
- CETP (cholesteryl ester transfer protein)
- DGAT1 (diacylglycerol O-acyltransferase 1)
- MOGAT2 (monoacylglycerol O-acyltransferase 2)
- APOB (apolipoprotein B)
- LIPC (lipase C, hepatic type)
- CEL (carboxyl ester lipase)
- LIPA (lipase A, lysosomal acid type)
- SLC27A1 (solute carrier family 27 member 1)
- PLB1 (phospholipase B1)
- PNLIP (pancreatic lipase)
- PNPLA4 (patatin like domain 4, phospholipase and triacylglycerol lipase)
- LIPF (lipase F, gastric type)
- CPT2 (carnitine palmitoyltransferase 2)
- PNLIPRP2 (pancreatic lipase related protein 2 (gene/pseudogene))
- LPL (lipoprotein lipase)
- APOA5 (apolipoprotein A5)
- LIPG (lipase G, endothelial type)
- CD36 (CD36 molecule (CD36 blood group))
